GO term: phenylalanyl-tRNA aminoacylation
Species: Saccharomyces cerevisiae S288C
Database: Gene Ontology annotations
Description: The process of coupling phenylalanine to phenylalanyl-tRNA, catalyzed by phenylalanyl-tRNA synthetase. The phenylalanyl-tRNA synthetase is a class-II synthetase. However, unlike other class II enzymes, The activated amino acid is transferred to the 2'-OH group of a phenylalanine-accepting tRNA. The 2'-O-aminoacyl-tRNA will ultimately migrate to the 3' position via transesterification.
Identifier: GO:0006432
Parent terms: is a tRNA aminoacylation for protein translation
Child terms with annotated genes: mitochondrial phenylalanyl-tRNA aminoacylation (1)
Aspect: biological process
Evidence codes: IBA biological aspect of ancestor; IDA direct assay; IEA electronic annotation

Genes annotated directly (3):
- FRS1 (phenylalanine--tRNA ligase subunit beta): involved in, IDA PMID:16162501; IDA PMID:166841; IDA PMID:1924298; IEA; 1 more
- MSF1 (phenylalanine--tRNA ligase): involved in, IDA PMID:1924298; IEA; IBA
- FRS2 (phenylalanine--tRNA ligase subunit alpha): involved in, IDA PMID:16162501; IDA PMID:166841; IDA PMID:1924298; IEA; 1 more

Complexes and other annotated entities (1):
- Phenylalanyl-tRNA synthetase complex: involved in, IDA PMID:1924298
